Gene list: SGSH
Species: Homo sapiens
Database: Harmonizome dataset Pathway Commons Protein-Protein Interactions
Description: N-sulfoglucosamine sulfohydrolase. This gene encodes one of several enzymes involved in the lysosomal degradation of heparan sulfate. Mutations in this gene are associated with Sanfilippo syndrome A, one type of the lysosomal storage disease mucopolysaccaridosis III, which results from impaired degradation of heparan sulfate. Transcripts of varying sizes have been reported but their biological validity has not been determined. [provided by RefSeq, Jul 2008] (NCBI Entrez Gene Database, 6448)
Link: http://www.ncbi.nlm.nih.gov/gene/6448
Set type: interacting protein
Association: protein-protein associations from low-throughput or high-throughput protein-protein interaction data
Measurement: association by data aggregation

Genes (107):
A2M, ACP2, ADGRE5, ADNP, APMAP, ASAH1, ATP1B3, ATP6AP1, BSG, BTD, BTN2A1, C1QBP, CD109, CD276, CD36, CD44, CLN5, CLPTM1, CLU, COL5A1, COLGALT1, CRTAP, CTSD, DNASE2, DPP7,
DSG1, ECE1, EMC1, ERO1A, EYS, FBN1, FBXO6, FKBP10, FKBP9, FOLR1, GAA, GBA1, GLMP, GNS, GUSB, HEXA, HSPA13, HYOU1, IGF2R, ITGA3, ITGA5, ITGAV, ITGB1, L1CAM, LAMA5,
LAMC1, LAMP1, LAMP2, LGALS3BP, LNPEP, M6PR, MAN2B1, MARCKS, NCEH1, NCSTN, NOMO1, NPC1, NUP210, OXCT1, P3H1, P4HA1, P4HTM, PCYOX1, PIGR, PIGS, PIGT, PLA2G15, PLOD1, PLOD2, PLOD3,
PLXNB2, PODXL2, POFUT4, PPT1, PRDX2, PSAP, RRM1, S100A16, SCARB1, SCARB2, SEL1L, SERPINA1, SETD3, SIAE, SLC3A2, SSR1, STOM, STT3A, STT3B, SUMF1, SUN2, TFRC, TMX3, TPBG, TPP1,
TREML2, TSPEAR, TUBB, TUBB4A, TXNDC15, UBC, VPS37C
